GO term: pyrimidine deoxyribonucleotide salvage
Species: Escherichia coli K-12
Database: Gene Ontology annotations
Description: The pathway by which pyrimidine bases or pyrimidine deoxyribonucleotides from pyrimidine nucleotide breakdown are converted back to pyrimidine deoxyribonucleotides. The salvage pathway is important where there is no de novo pyrimidine deoxyribonucleotide biosynthesis.
Identifier: GO:0010139
Parent terms: is a pyrimidine deoxyribonucleotide biosynthetic process; is a pyrimidine nucleotide salvage
Child terms with annotated genes: dTMP salvage (1)
Aspect: biological process
Evidence codes: IMP mutant phenotype

Genes annotated directly (1):
- yfbR (dCMP phosphohydrolase): acts upstream of or within, IMP PMID:17827303

Further genes annotated to more specific terms (1):
tdk
